condensed chromosome
Homo sapiens, Harmonizome dataset GO Cellular Component Annotations 2023

A highly compacted molecule of DNA and associated proteins resulting in a cytologically distinct structure. (Gene Ontology, GO_0000793)

Link: http://amigo.geneontology.org/amigo/term/GO:0000793
Set type: cellular component
Association: gene-cellular component associations from curated gene annotations
Measurement: association by literature curation

Genes (61):
AURKB, AURKC, BANF1, BRD4, CBX3, CENPA, CENPC, CENPE, CHAMP1, CHEK1, CHMP1A, CTCF, DMC1, EID3, ESRRB, FANCD2, HMGB1, HMGB2, IHO1, INSL6, KIFAP3, L3MBTL1, LIG4, LRPPRC, MEIKIN,
MKI67, NCAPD2, NCAPD3, NCAPG, NCAPG2, NCAPH, NCAPH2, NIFK, NOL6, NSMCE1, NSMCE2, NSMCE3, NSMCE4A, P3H4, PSMC3IP, RAD50, RAD51, RCC1, RGS12, RRS1, SETMAR, SGO1, SHOC1, SLF1, SLF2,
SMARCA5, SMC1A, SMC2, SMC4, SMC5, SMC6, SUV39H1, SYCP2L, TTN, TUBG1, XRCC4
